Rcan3
Mus musculus, miEAA, miRTarBase mature

microRNAs (7):
mmu-miR-3082-3p, mmu-miR-292a-5p, mmu-miR-17-5p, mmu-miR-1192, mmu-miR-5119, mmu-miR-495-3p, mmu-miR-290a-5p
